Organism: Homo sapiens
Source: miEAA, miRPathDB KEGG mature

microRNAs (12):
- hsa-miR-5197-5p
- hsa-miR-34a-5p
- hsa-miR-1251-5p
- hsa-miR-145-3p
- hsa-miR-222-3p
- hsa-miR-193b-3p
- hsa-miR-3945
- hsa-let-7b-5p
- hsa-miR-517-5p
- hsa-miR-885-5p
- hsa-miR-544b
- hsa-miR-1-3p

microRNA set: DNA replication
